microRNA set: Growth Plate
Species: Mus musculus
Database: miEAA, miRWalk Organs mature

microRNAs (3):
mmu-miR-30a-5p, mmu-miR-125b-5p, mmu-miR-30c-5p
